ZEB1 (zinc finger E-box binding homeobox 1)
Homo sapiens, ChEA3, ReMap ChIP-seq library

Content: genes near the strongest ChIP-seq peaks of the factor, merged over experiments

Putative targets (1453):
CIRBP, CIRBP-AS1, MIDN, FAM174C, IL40, ATP5F1D, TMC6, TMC8, CBARP, ARHGAP45, POLR2E, MIR4530, PLEKHG2, ZFP36, SRMS, FNDC11, EFNA2, MIR661, GPX4, EPHA2, ZNF512B, FKBP2, ARID3A, PPP1R14B, PTK6,
ABCA7, KISS1R, PUSL1, ACAP3, VEGFB, TRIM7, SYNGR2, MIR6727, PLCB3, RHOF, MIR4492, LINC01089, PTPN6, R3HDM4, SETD1B, DNAJC4, UCKL1, SAMD10, TBL3, RNU7-1, CXXC5-AS1, C12orf57, TRIM41, PRPF6, MIR4638,
JUNB, MGAT4B, RNF151, SQSTM1, LINC01962, MIR6726, SNORA78, SNHG9, RPS2, NOXO1, GFER, UPK2, ZFP36L1, CXXC5, RPS6KB2-AS1, MIR5684, BCL9L, PTPRCAP, TRPT1, PLEC, RPS6KB2, UCKL1-AS1, SNORA64, SYNGR3, NUDT22,
MVD, SNORA10, SNAI3-AS1, CDC42BPG, CCDC85B, CNN2, FIBP, EHD1, DEAF1, CORO1B, AGRN, INTS11, CPTP, PIM3, CYBA, PPP1CA, ABALON, PLXNB2, RNF223, MIR6881, TNFRSF18, ZBTB7A, NDUFB10, MIR1229, PNPLA2,
MIR192, MIR194-2, MIR6821, CARNS1, TNFRSF4, CRACR2B, SNORA52, PIDD1, RPLP2, RPL3L, CTSW, NEAT1, MIR194-2HG, TCEA2, SOX18, LINC01977, BCL2L1, SGCA, STUB1, MIR200CHG, TBC1D10C, LAMA5, CBX4, FOSL1, RNU6-2,
MIR200C, TAS1R3, FAM89B, H2BC8, GPR137, CD151, H2AC8, MIR3188, TUBB4B, TMEM259, JMJD8, ZNRD2, ZNRD2-DT, PRDX2, SLC34A3, JUND, BAIAP3, EXOC3L4, H4C5, MIR141, ZFP36L2, RHBDL1, SCNN1D, EHBP1L1, CABP4,
H2BC7, EFEMP2, H2AC7, LTC4S, GPR152, H3C2, LINC01126, TMEM80, RNF224, CLDN9, H2AC4, WDR24, RN7SL688P, GADD45B, H3C4, HEXIM1, H4C2, ARHGEF1, DDIT4-AS1, CYSRT1, ACTG1, EPS8L2, DDIT4, TBC1D17, EMC9,
MKNK2, PNKP, MYH9, AKT1S1, MED29, STPG3-AS1, NELFB, CIMIP2A, TNFRSF12A, PAF1, GREP1, CLDN6, STPG3, MIR4505, RNU6-9, PPP1R9B, RNF208, MIR7703, IL17C, MED16, SLC25A22, LTBP3, MIR6750, PSME1, ISG15,
THOC6, ACTB, IRF2BP2, HCFC1R1, RNF31, LINC01786, PANO1, PSME2, HES4, LBHD2, ZNF598, H2AC14, MIR23A, NPW, MIR27A, H3C10, H2BC14, MIR24-2, LMNA, RHOT2, SECTM1, CTDSP1, KLF16, UBE2J2, FSCN2,
TMEM134, FBXL16, PKMYT1, H3C6, CD79A, LINC01775, TTLL10-AS1, MEX3A, MIR6808, H4C11, RNU6-1238P, MRPL28, PLEKHH3, H2AC13, H4C1, HELZ2, TTLL10, CD7, H2BC13, CRIP1, CFL1, PLCD3, MIR6883, MIR4750, LINC02255,
TEDC1, SCARNA12, RPS21, MIR26B, SDF4, MAPK11, ACBD4, UBC, B3GALT6, RNASEH2A, UBE2I, H3C1, LAMA5-AS1, MIR5188, METRN, MOGS, HES7, FITM1, ARMC7, PGAP6, MIR6787, MIR429, MIR6749, JUP, MT-CO1,
MT-TY, MT-TC, MT-TN, MT-TA, MT-TW, SLC16A3, DLL4, ADAP1, H4C12, MT-ND2, MT-TM, MT-TQ, TYMP, MT-TI, MT-TS1, MT-TD, MRPL53, MT-CO2, LMNB2, RN7SL219P, TRIP10, MT-TK, H4C4, MT-ATP8, MILIP,
MT-ATP6, MIR200A, MT-ND1, MAFG, GPR108, MT-TL1, WBP1, MALAT1, CIMAP1B, MT-CO3, TOR4A, H2BC3, MT-TG, MIR200B, MT-ND3, MT-TR, MT-ND4L, MIR6791, PER1, MT-ND4, PYCR1, RPS16, CNTNAP1, TNFRSF14, TTC31,
PDGFA, CCDC142, TNFRSF14-AS1, SUPT5H, ALOXE3, LRCH4, MT-RNR2, MT-TV, FBXO24, ID1, RNA5SP383, H3C3, MT-TH, MT-TS2, ANTKMT, VEZF1, MT-TL2, MT-ND5, FLNA, SCO2, REXO1, INO80B-WBP1, INO80B, JSRP1, OAZ1,
MUS81, SLC16A5, VASP, PRR7-AS1, POLR2L, H1-1, MT-RNR1, PRR7, CCR10, MT-TF, IRF9, C20orf204, TSPAN4, MIR3193, SNORD96A, MYADML2, MIR6813, MSRB1, IQCN, CRIP2, GRB7, ATN1, EMD, SEPTIN1, MIR647,
MIR4673, HEXIM2, RTN2, BBC3, PAQR4, ZBTB7B, CD74, TACC3, TMEM129, MIR6797, PTOV1-AS2, SNORD95, PHB2, SOCS3, BICDL2, PCOLCE, ZNF771, EMG1, SNAI3, ENO3, MT-ND6, MT-TE, MT-CYB, HES1, GRINA,
SAP25, PFN1, PCOLCE-AS1, SIRT7, NOL3, CEND1, MIR4692, GRAMD4, GPT, TRABD, LSM4, SLC17A9, GGA1, PRCC, IRF2BP1, NR2F6, H1-3, NDOR1, TMEM203, INF2, IRF1, MIR425, GPR132, ZNF48, NDUFAF3,
MIR1914, ARHGDIA, TPRN, MIR191, EFNA4, H2BC15, NOTUM, LINC01970, PPM1N, CBX8, FRMD8, C3, PCYT2, GID8, PPDPF, DIDO1, MT-TT, SELENOO, LINC01348, WDR90, TNFRSF13C, MT-TP, DVL1, KLF6, H2AC15,
SLC33A2, PCBP1, C1QTNF12, C19orf67, MIEN1, HSF4, AXIN1, MAPK12, EFNA3, HSD17B1, DALRD3, RGS19, HNRNPF, NME4, VAMP2, PRR36, OPRL1, P4HB, RNU6-927P, RTKN, SH3BP1, PIEZO1, ERF, LENEP, CLIP2,
MRPL24, TGM2, RN7SL121P, TK1, MIR378I, RHOV, LINC00184, KREMEN2, KLHDC7B, AFMID, BAD, MIR4749, MIR1199, DUSP1, ARAP1, DBN1, SAMD1, SLC25A11, PCBP1-AS1, CIC, MIR4758, PAGR1, SLC25A45, NRL, SLC2A1-DT,
LBX2-AS1, STARD10, PERM1, MIR4710, RNF167, MNT, RNU6-384P, CUEDC1, SLC2A1, NAPRT, HMGN4, MEN1, KMT2B, ANKMY1, MROH6, ENTPD2, LBX2, MISP3, PRRT2, HAGHL, CCDC78, ZNF213-AS1, MAFK, TRADD, REC8,
DCAF11, PTMA, FBXL8, MIR4321, ANKRD13B, AHNAK, PSD, TLCD1, SLCO4A1, C11orf68, MATCAP1, SCYL1, WDR6, IRF2BPL, MIR3190, DRAP1, RNF126, NPB, DBP, PEAK3, EEF1G, NAGLU, RHBDF2, VPS18, ADAM8,
PPP1R16A, PFN3, FOXH1, RNU6-993P, FERMT3, GIT1, AMH, GRK6, NRARP, NPDC1, MIR6747, NR1D1, LINC01273, PLEKHN1, NHERF2, PTOV1-AS1, AIP, MVP, CCDC9, MIR612, MAZ, FBXL15, MYL11, NEK8, RPL10,
GABARAP, FBXL18, ASPSCR1, RNPEPL1, CDT1, ERCC1, PDLIM2, CSNK1D, SNORA80C, GSK3A, RACK1, ESRP2, MAP4K2, ATP5ME, KCNK7, ELP5, MIR4728, PCGF1, WBP2, TBC1D10B, CBFA2T3, TNRC18, TSR3, GNPTG, DENND6B,
USF2, PTOV1, PDXP, F12, SERTAD1, ZNF213, CTDNEP1, MOSPD3, SF1, TRAF4, PLK3, PHF23, DYNLT4, SLBP, ZNHIT2, KIFC2, CUEDC2, SAPCD2, FLAD1, H4C6, ALYREF, MYL5, HSP90AB1, MIR6893, ZFTRAF1,
KLHL17, VPS28, SSNA1, MRPL49, ANAPC2, ANAPC11, BTBD19, FAU, LINC00677, CPNE7, SH2D3A, ADAM15, TONSL-AS1, SNORD68, LINC02288, DCTPP1, SNORD4B, DENND3, ITGB2, MIR4736, PLA2G15, COASY, KIAA0930, RN7SL619P, NOC2L,
TNFAIP2, SNORD42A, RPL13, TM7SF2, PDGFB, CCR7, KCNK4, RN7SL215P, RN7SL385P, HIC1, OCEL1, HM13-AS1, DPM2, CAPN10-DT, CAPN10, DECR2, TLX2, MICOS13, SLC11A1, SPINT1-AS1, LTBP4, PIP5KL1, SHISA8, LINC02298, SPAG7,
SNORD4A, ZNF775, UNC45A, LINGO3, MIR146B, ESYT1, HSD11B1L, SPINT1, ZC3H10, SPIB, MIR1244-1, BHLHE40-AS1, TBC1D24, CLCF1, RPL18, IGFLR1, FUT7, ABHD17A, ESRRA, SPHK2, ATP6V1G2, DEPP1, NANOS3, MIR212, OSM,
SSBP4, MIR3960, CATSPERZ, RNA5SP463, ATP6V0C, PRMT2IP, CDK9, LTA, MIR4647, MIR3621, SEMA7A, SNORD3J, TRIM28, LRRC26, TUBG2, DCST1-AS1, DVL2, MIR4258, MIR132, TONSL, LGALS1, RN7SL525P, CHMP2A, FMNL1, ITGB2-AS1,
PLEKHJ1, RPL41, SLC49A3, SLC39A4, TRIM47, SF3A2, NFKBIL1, PLAU, CKS1B, LINC01342, MIR6807, MIR142, MIR6751, TMEM210, BHLHE40, RECQL4, STK11, SHC1, CXCR5, NCAPH2, RASSF7, ATP6V1G2-DDX39B, EXOC3L1, LRRC14, VEGFA,
MMP25, LMNTD2, LKAAEAR1, SH2B3, ABHD8, MIR6864, CDK4, H1-2, MIR6773, MIR6789, MARCHF9, H1-5, GP1BA, LRRC8E, ADAMTSL4-AS1, RN7SL600P, CCDC106, DDA1, CCDC57, SNORD42B, PPAN, PPAN-P2RY11, LMF2, LIF, NOTCH1,
FPGS, SNORD105, MIR4688, CEBPB, ABCA2, MIR6865, ANO8, H3C11, H3C12, H2AC17, GTPBP3, PSENEN, TRIM8, COX19, UAP1L1, H2BC17, UBE2M, ANXA2R, PDLIM7, SNORD105B, TUT1, H4C13, MZF1-AS1, NALT1, U2AF1L4,
HDDC3, FAAP20, ATG16L2, CIITA, MIR4674, LINC00336, JADE2, SH3BP2, H2AC16, GSDMD, ANGPTL6, P3H4, RN7SL473P, TNF, P2RY11, SLC34A1, PEDS1, ISG20L2, ZBTB45, FKBP10, LINC02908, HES5, TRMT112, SORL1, PRDX5,
PEDS1-UBE2V1, MCL1, NTN3, CABLES2, SLC25A10, PPP1R13L, SMAD3, APC2, SKI, ZNF581, CEBPB-AS1, POLR1G, ZNF580, METTL25B, EIF4A1, RPL23A, PRR19, LLGL2, SOCS1, ATF4, FSTL3, SBNO2, SNORA48, SLC35B2, MIR1227,
WDR74, RNU2-2, E2F4, ARHGEF19-AS1, IMPDH2, INAVA, MIR642A, SH2D3C, MIR210, LGALS2, SYVN1, MIR210HG, TSPOAP1, SPATA2L, SEPHS2, CPSF1, SNORA70, KDM6B, GIPR, CA11, APRT, HAMP, HDAC10, H2BC6, AP3D1,
FTL, DUSP28, CCDC88B, MCRIP2, SNORD10, MLX, DOT1L, MIR6737, MIR6088, FOSB, RPS19BP1, GRIN3B, TIGD5, MRPL4, B3GNT9, MIR7850, SNORA67, MDK, SACK1E, RAB34, METTL26, SMG9, MIR4648, BTG2, LINC01547,
BTG2-DT, TUBA4B, PAFAH1B3, BTBD2, SLX9, IZUMO4, PDXK, NOP14-AS1, SLC75A1, MIR6752, LIN37, SNORD118, RMI2, ADM, PRX, CD68, CLDN7, METRNL, CENPM, MNX1-AS1, MDP1, MNX1, RALB, MOB3A, RN7SL236P,
MIR7155, CHMP4A, DDX39B, AMDHD2, GLB1L, STK16, FOXA3, DDX39B-AS1, RARA, ALG12, RARA-AS1, MYBPC2, SENP3, SENP3-EIF4A1, DCST1, DCST2, CRTC2, DQX1, SUPT4H1, AGPAT2, VIL1, C10orf95-AS1, DUSP22, EEF1D, TPX2,
PHRF1, IPO4, CDC42BPB, VAV1, MIR6731, FSCN1, CARHSP1, PYGM, SAMD14, RNU5E-6P, ZMIZ1, NEDD8-MDP1, GMPR2, NEDD8, SNORD60, ZNF692, FNDC10, TMEM107, CRELD2, SNHG19, CREB3L4, SYMPK, TRAF7, PANK4, AMPD3,
LINC01730, RNU6-450P, LINC02280, ICAM1, MAN2A2, NADK, H2BC5, TSEN54, SIGIRR, PFKFB3, KRTCAP2, C10orf95, MIR5787, TRIM46, BCL3, SNORD84, SLC39A1, COX6B2, CYP2W1, CDHR2, MTA2, ZMIZ1-AS1, TSSK4, MAP3K14-AS1, SRRT,
CASTOR1, KLF13, MIR4669, STX5, RPS19, TUBGCP6, MRPL12, RNU7-26P, H4C7, RPS15, MIR6849, CASKIN2, MIR1234, RGS14, CYC1, PHLDA3, SACK1C-AS1, EIF6, RAB1B, MMP11, GNAI2, ZNF764, TNK2-AS1, TM9SF1, WNT10A,
CHCHD10, C22orf15, ATG2A, PEX10, MAF1, MUC1, BEST4, NOL12, RFC2, MPDU1, ZNF784, MIR6875, DNMT1, HTRA2, S1PR2, TMEM88, SACK1C, TNFSF13, NECTIN1, REPIN1, H1-4, RAB25, LRRC45, MIR4322, UNC13D,
FGF22, GLIS2, CACNB1, SLC19A1, TSPOAP1-AS1, TMEM250, ITGB7, CYP11A1, PPP2R5B, ZBTB32, CENPX, AUP1, BABAM1, TRIP6, GATD1, RN7SKP78, SLC7A7, MRPL52, CDH1, PPP4C, CALML6, OVCA2, MIR92B, MIR21, LINC01816,
MNX1-AS2, FURIN, PANX2, VPS9D1-AS1, CYP27B1, ELF3-AS1, SLC35E1, CNIH2, LINC02166, NSD2, NT5C, H2AC6, H2BC4, FAAP100, MIR4754, IER3, TEX19, RPS5, PDE4A, TMEM72-AS1, RPL19, IER3-AS1, C10orf55, WDR97, FLOT1,
ENO2, RN7SL513P, U2AF2, MIB2, YIF1A, MXRA8, IER2, STX10, IFI30, JAG1, RASSF4, LINC01770, SHARPIN, MIR1181, RNF44, MAP3K11, LAPTM5, TNP2, ICAM5, PAX5, PKN1, MIR3155A, VWA1, SERTAD3, NUDT8,
ICAM4, MIR4284, SNORD22, PKP3, SRSF1, RNA5SP429, CYB5D1, VPREB3, MIR324, PCNX3, MYO1C, PYGO2, MIR939, CDC37, LIF-AS1, SIPA1, QPCTL, SNRPD2, NACC2, HDGF, RAC3, KCNN4, MAN1B1-DT, MIR7108, TBX10,
UFSP1, MAN1B1, WDR1, RNA5SP155, LTB, RN7SL836P, FES, MSL1, RN7SL684P, NFKBIA, SNORD30, TMEM52, BAK1, ZNF205, GPAA1, NDUFB7, RPL36, CDC25B, EIF3G, CENPB, RN7SL353P, NEURL4, ST6GALNAC4, ZNF511, SYCE3,
KMT5C, ELMO3, CFLAR, MIR4690, CDKN1A, ITPR3, EML2, CIAO3, MIR6768, MYPOP, LFNG, PRM3, LRRC56, TINF2, TMEM151A, BEST2, HRAS, SNORD28, HCG11, RNF225, STK40, MMP14, GARIN5B, GALE, MBLAC1,
TLE5, RN7SL541P, MIR8085, ZNF511-PRAP1, EEF1AKMT3, ALDOA, SNORD27, LINC02354, ZNF837, MAG, H3C7, USE1, BAX, TMEM145, PRM2, BAZ2A, DNAJB1, IL2RB, TNK2, SNORD26, P4HTM, MIR639, PACSIN3, CSNK1E, MYL6B,
MIR6847, MIR4420, PANDAR, GCAT, AGPAT3, ABHD15, CDC42EP1, SNORD25, SNORD83B, PRXL2B, MLLT10, H1-0, FBXL12, UBL5, LETM1, CYTH4, PRM1, ACY1, SDC1, ABHD16B, ABHD14B, RASGRP2, TFAP4, ARHGEF16, MAP3K6,
SNHG1, RN7SL499P, SKIDA1, ACAP1, DCXR, CEACAM16, DIPK1B, MMP24OS, SLC3A2, LRRC25, RN7SL470P, TMEM278, EXOSC4, KIF22, RN7SL363P, PGS1, TFEB, STX1A, TAF6, H2AX, CNPY4, ELF3, LMAN2, ZNF688, TPD52L2,
ROM1, EML2-AS1, TECR, AGAP2, LSR, ZNF70, H2BC9, GNB1, PLP2, GNG8, TBX6, ZGPAT, DDX39A, ARFRP1, SPACDR, PRSS8, HMBS, LRRC24, DLG4, CHRM4, METTL1, SNORD83A, SLC43A2, FUOM, H2BC12,
ANKZF1, PRKD2, ATG9A, GLIS2-AS1, LYPLA2, ABHD14A-ACY1, H2AC12, GPS2, EML3, BORCS6, MIR3143, C1QTNF6, PALM3, CHAC1, MIR3944, SLC7A6, PRAP1, TMA7, ECHS1, KANK2, CCDC51, MIR6745, PA2G4, MIR328, PPP1R27,
PCBP4, ZNF672, LINC02560, TP53I13, NFKBIE, ANKRD40, CCND1, MIR4425, AP5S1, BMF-AS1, PTGIR, WRAP73, H4C9, ACY3, RNF166, FAM167B, SNORD117, CTU2, IER5, IER5L, PGAP3, FGR, TP73, AP1G2, ZFPM1,
SNORD35B, TUBGCP2, NDUFS7, IL6R-AS1, KAZALD1, MIR330, RPS11, SH2B2, ARFGAP2, CEMP1, MIEF1, VPS11, TRIB1, NDUFS8, ETS2, NOXA1, WFIKKN1, SPEF1, ZNF584, EXD3, GATA3, GATA3-AS1, RARG, BMF, MLLT6,
RN7SL838P, CDH15, PIN1, DDB2, MIR4285, C20orf181, NFKB2, MIR150, LINC01353, RNASE4, MIR3178, ANKRD65, ANG, PCK2, PLXNB1, ENTPD8, IL6R, IL11, HSPB6, TNIP2, PROCA1, JTB, MBP, PROSER3, KLC2,
SLC38A3, ALDH3B1, SOX12, MEF2D, MRPL34, COL1A1, ACTN4, TMEM91, HMGA1, RNU6-487P, MZF1, MCRIP1, C6orf47, ARRDC1, RABAC1, ZSWIM4, PIP5K1C, KCP, ANO9, INTS1, TNIP1, ZNF276, ZMYND19, SLC68A1, ABHD14A,
RHOD, BCL2L11, SOX9, TALDO1, C15orf62, RN7SKP175, ANKRD13D, TTYH3, DENND4B, MIR1915HG, MIR5189, PAOX, LST1, PTTG1IP, AHDC1, PPOX, MIF4GD, C19orf25, ZNF526, WNT1, ACTL10, CDK10, XBP1, DEDD2, TEDC2,
MAP2K7, WDR18, MIR7113
